Transcription factor: HOXC6 (homeobox C6)
Species: Homo sapiens
Database: ChEA3 tissue library, osteoblast
Content: genes co-expressed with the factor in samples of this tissue

Co-expressed genes (299):
HOXC4, HOXC10, HOXA4, HOXC5, HOXA5, FST, HOXC8, SKAP2, HOXC9, HOXA7, HOXA3, HOXD8, DOK1, CCL28, CD68, F8, BARX1, SRGAP1, HOXA1, HOXA2, ADAMTS16, SH3BGR, HOXA9, ICAM2, MYPN,
ECM1, CFAP96, RERGL, SH3TC1, PPFIA4, TBX15, PARP3, DLX3, ISLR2, FBLN7, LHX9, STXBP1, NRN1, RIPK3, OSBPL3, NECTIN4, HK2, HCG4, IGFBP3, AC009336.19, SEMA3C, RPS20P22, VWA1, SLC2A3, RP11-834C11.12,
KCNC4, GYS1, TIMP3, HOXA6, SYT7, NFASC, AC098614.2, ARLN, CCDC89, BHLHE40, ROS1, CASP8, GPR146, ANKRD37, BNIP3, MTND2P28, RAC2, DEPP1, SLC38A5, SPAG4, PDK1, PLOD2, FRMPD4, TRAM2, KCNS1,
MYO18A, SYNPO, SNHG28, KCNA7, GTF2IP13, VEGFA, FGFR1, ALDOC, PFKL, FER1L4, CA12, GPER1, GOLM1, CCN5, ALKBH5, S100B, NRXN2, ZMYND8, GBE1, ADGRL4, RP11-568K15.1, BNIP3L, SACK1H, MNMIP1, ATP1A3,
PPP1R3B, TRH, ZNF23, EPB41L1, FGF7P1, CCDC74A, VEGFC, GPI, PPP1R3G, STK4, RELN, JADE1, KCTD11, ZNF395, SLC2A5, ERGIC1, MAPRE2, MTCYBP7, FIBCD1, LLNLF-176F2.1, KRTAP1-5, ESYT3, CYP4F35P, MTND1P34, RNF185,
LBP, FAM180A, APH1B, SRPK3, HOXD3, MXI1, CTB-60B18.22, CD4, SPEF2, LGALS8, GLB1L, BAIAP2L1, EGFLAM, CDA, HLA-DPA1, PAMR1, PCDHGA12, LXN, FGF2, HERC4, KLHL2P1, PFKFB4, RASA2, RP11-474D14.2, PES1P2,
CTSZ, RP11-274B21.2, SLC27A1, BMPER, RPL23AP30, DDX41, ZBTB38, CRMP1, ENO2, GLTP, POFUT4, MMP19, MAFIP, SLC1A1, NMNAT2, NTF4, TCP11L1, ACSS3, NPIPA7, NDNF, ERO1A, PCOLCE2, RP11-1G11.2, COMP, CCDC188,
RPH3AL, DOC2B, ANPEP, AC145212.2, HLA-G, ISLR, ADPRHL1, IL13RA2, EGLN1, HTR6, RP11-231C14.4, CTSB, KDM3A, VKORC1, HLA-DPB1, GTF2IP20, KRT18P56, STK35, AL592183.1, CARS2, ANKRD20A5P, ATP2A3, SLC6A8, SLC6A4, CFAP99,
F3, LOX, PLAT, NPIPB3, ELL2, DCLK2, SLC35E1, HOXD4, NDRG1, ANKRD30BP1, PRR29, DLX4, FBXL2, PTTG1IP, RP11-304F15.5, STAC, P4HA1, PRKY, FEM1AP2, TEKT4P2, LHB, HLA-J, CFAP263, IFNE, DYNLT3,
ATP5MGP2, SNAPC1, NT5E, MAPK3, WDFY2, PPP1R3E, PTPRH, CABIN1, ADSS1, SPDYE5, GPR157, TBC1D2, TPD52, LOXL3, CHST11, RIMKLA, ATG9B, SLC16A3, PIEZO1, CREG2, AC016582.2, RP1-229K20.5, PLA2G2A, POLM, RPS20P25,
KLHL3, KAT6B, SERPINE2, GFRA1, ZBTB8OSP1, CTB-60B18.17, ADCY4, CTB-60B18.6, RP11-762B21.5, OFD1P5Y, ZNF432, MTND5P11, KRT33B, BICDL2, TCAF2, PFKFB3, CPA6, MTND2P9, NTS, HILPDA, ALK, KRT31, ADTRP, FAM43B, SLC16A2,
SPAG17, FRG1BP, CPED1, PYGM, RP11-441M10.1, ACOT11, HSD3B7, C2orf72, TG, PLOD1, TREM1, PKP3, CA9, IGLON5, CASKIN1, NRP1, CAMKK1, RP11-93K22.1, TEK, RP11-491H9.4, ELFN2, PORCN, CCN6, ISM2
